retromer complex
Macaca mulatta, Gene Ontology annotations

A conserved hetero-pentameric membrane-associated complex involved in retrograde transport from endosomes to the Golgi apparatus. The budding yeast retromer comprises Vps35p, Vps29p, Vps26p, Vps5p, and Vps17p. The mammalian complex shows slight variation in composition compared to yeast, and comprises SNX1 or SNX2, SNX5 or SNX6, VPS26A or VPS26B, VPS29, and VPS35.

Identifier: GO:0030904
Parent terms: is a membrane protein complex; part of endomembrane system
Child terms with annotated genes: retromer, tubulation complex (5); retromer, cargo-selective complex (4)
Aspect: cellular component
Evidence codes: IBA biological aspect of ancestor; IEA electronic annotation

Genes annotated directly (3):
- ANKFY1 (ankyrin repeat and FYVE domain containing 1): colocalizes with, IEA; IBA
- TBC1D5 (TBC1 domain family member 5): part of, IBA; IEA
- VPS35 (VPS35 retromer complex component): part of, IEA; IBA

Genes annotated directly: part of, IEA (7):
- SNX2 (sorting nexin 2)
- VPS29 (VPS29 retromer complex component)
- SNX5 (sorting nexin 5)
- VPS26A (VPS26, retromer complex component A)
- VPS26B (VPS26, retromer complex component B)
- SNX1 (sorting nexin 1)
- SNX6 (sorting nexin 6)

Genes annotated directly: colocalizes with, IEA (8):
- DCTN1 (dynactin subunit 1)
- DENND5A (DENN domain containing 5A)
- ENTR1 (endosome associated trafficking regulator 1)
- RAB7A (RAB7A, member RAS oncogene family)
- SNX27 (sorting nexin 27)
- SNX3 (sorting nexin 3)
- SNX8 (sorting nexin 8)
- TRIM27 (tripartite motif containing 27)

Further genes annotated to more specific terms (1):
- SNX32 (sorting nexin 32)
